Set: hydroquinone
Species: Homo sapiens
Database: Harmonizome dataset CTD Gene-Chemical Interactions
Description: A benzenediol comprising benzene core carrying two hydroxy substituents para to each other. (Chemical Entities of Biological Interest Ontology, CHEBI_17594)
Link: http://ctdbase.org/detail.go?type=chem&acc=C031927
Set type: chemical
Association: gene-chemical associations by manual literature curation
Measurement: association by literature curation

Genes (87):
TALDO1, CXCL8, ITGB2, IFNG, TP53, IL6, IKBKB, CYP2E1, IL2, CCL2, CYCS, CAT, PRKDC, MAPK1, NQO1, RELA, CD86, CASP3, CCL4, TRPA1, TARDBP, COL4A1, MYC, COL1A1, IL1A,
GSTM1, PDPK1, HMOX1, CYP2D6, UGT1A6, CYP1A1, NFKBIB, GSR, ARHGDIA, CNMD, CASP9, PA2G4, CYP3A5, LASP1, NOS2, GSS, PGLS, CCL5, CD69, NFKBIA, MMP9, SOD1, PECAM1, CSF2, IL10,
TLR4, CASP7, H2AX, LAMA4, SOD2, AKT1, CASP8, CSF1R, MPL, EPHX1, TOP2A, GCLM, IL1B, TNF, MMP14, ITGB1, MMP2, AHR, PARP1, CCL11, TIMP2, NFKB1, TFRC, MPO, CYP3A4,
GYPA, WRN, MAPK3, GRB2, NFE2L2, IL4, CAPN2, CD80, ITGB3, LMNA, CCL3, SPI1
